Organism: Candida parapsilosis CDC317
Source: Gene Ontology annotations
Aspect: biological process
Evidence codes: IEA electronic annotation

Genes annotated directly (1):
- GLC7 (type 1 serine/threonine-protein phosphatase catalytic subunit): acts upstream of or within, IEA

GO term: positive regulation of termination of RNA polymerase II transcription
Any process that activates or increases the frequency, rate or extent of termination of RNA polymerase II transcription.
Identifier: GO:1904595
Synonyms: positive regulation of RNA 3'-end formation by RNA polymerase II; positive regulation of RNA polymerase II transcription termination; positive regulation of transcription termination from Pol II promoter; positive regulation of transcription termination from RNA polymerase II promoter; up regulation of RNA 3'-end formation by RNA polymerase II; up regulation of RNA polymerase II transcription termination
Parent terms: is a positive regulation of termination of DNA-templated transcription; is a regulation of termination of RNA polymerase II transcription
Regulates: positively regulates termination of RNA polymerase II transcription
